Relations of Homo sapiens MOSPD1 in curated interaction databases, through Pathway Commons

MOSPD1 interacts with ANLN (BioGRID) [PMID 31586073]; DUSP22 (BioGRID) [PMID 27432908]; EDAR (BioGRID) [PMID 33961781]; FAM241B (IntAct/BioGRID) [PMID 32296183]; TMED10 (BioGRID) [PMID 35271311].